# angiotensin-mediated drinking behavior (GO:0003051)

Organism: Mus musculus
Source: miEAA, GO Annotations indirect mature

microRNAs (9):
mmu-miR-466e-5p, mmu-miR-1187, mmu-miR-466a-5p, mmu-miR-466d-5p, mmu-miR-466i-5p, mmu-miR-466l-5p, mmu-miR-466p-5p, mmu-miR-466k, mmu-miR-3062-5p
